Organism: Homo sapiens
Source: Gene Ontology annotations
Aspect: biological process
Further genes annotated only to more specific terms: 337
Evidence codes: IDA direct assay; IEA electronic annotation; NAS non-traceable author statement

Genes annotated directly (4):
- APP (amyloid beta precursor protein): involved in, NAS (occurs in phagocyte) PMID:11689470
- JAK2 (Janus kinase 2): involved in, IEA
- LILRA2 (leukocyte immunoglobulin like receptor A2): involved in, IDA (occurs in monocyte) PMID:12393390
- LILRA5 (leukocyte immunoglobulin like receptor A5): involved in, IDA (occurs in monocyte) PMID:12393390

GO term: positive regulation of cell activation
Any process that activates or increases the frequency, rate or extent of activation.
Identifier: GO:0050867
Synonyms: up regulation of cell activation; up-regulation of cell activation; upregulation of cell activation
Parent terms: is a positive regulation of cellular process; is a regulation of cell activation; is a positive regulation of multicellular organismal process
Regulates: positively regulates cell activation
Child terms with annotated genes: positive regulation of leukocyte activation (322); positive regulation of platelet activation (12); positive regulation of satellite cell activation involved in skeletal muscle regeneration (2); positive regulation of astrocyte activation (2); positive regulation of endothelial cell activation (1); positive regulation of hepatic stellate cell activation (5)
